Organism: Homo sapiens
Source: Harmonizome dataset Reactome Pathways 2014
Set type: pathway

Genes (47):
- C1QA (complement C1q A chain)
- IGLV1-44 (immunoglobulin lambda variable 1-44)
- IGLC7 (immunoglobulin lambda constant 7)
- IGHG1 (immunoglobulin heavy constant gamma 1 (G1m marker))
- IGLV2-33 (immunoglobulin lambda variable 2-33 (non-functional))
- FCN3 (ficolin 3)
- IGLV4-60 (immunoglobulin lambda variable 4-60)
- IGLV4-69 (immunoglobulin lambda variable 4-69)
- FCN2 (ficolin 2)
- IGLV3-12 (immunoglobulin lambda variable 3-12)
- IGLV3-22 (immunoglobulin lambda variable 3-22)
- C1QC (complement C1q C chain)
- IGLV5-37 (immunoglobulin lambda variable 5-37)
- MASP1 (MBL associated serine protease 1)
- IGHG3 (immunoglobulin heavy constant gamma 3 (G3m marker))
- IGKV1-5 (immunoglobulin kappa variable 1-5)
- IGLV7-43 (immunoglobulin lambda variable 7-43)
- MBL2 (mannose binding lectin 2)
- IGLV3-25 (immunoglobulin lambda variable 3-25)
- IGLV2-11 (immunoglobulin lambda variable 2-11)
- IGLC3 (immunoglobulin lambda constant 3 (Kern-Oz+ marker))
- IGLC6 (immunoglobulin lambda constant 6)
- IGLV11-55 (immunoglobulin lambda variable 11-55 (non-functional))
- IGLV3-27 (immunoglobulin lambda variable 3-27)
- IGLC1 (immunoglobulin lambda constant 1)
- IGKV4-1 (immunoglobulin kappa variable 4-1)
- IGLV2-23 (immunoglobulin lambda variable 2-23)
- MASP2 (MBL associated serine protease 2)
- IGLV10-54 (immunoglobulin lambda variable 10-54)
- C1QB (complement C1q B chain)
- C1S (complement C1s)
- IGLV1-36 (immunoglobulin lambda variable 1-36)
- IGLV1-40 (immunoglobulin lambda variable 1-40)
- IGLV8-61 (immunoglobulin lambda variable 8-61)
- IGHV7-81 (immunoglobulin heavy variable 7-81 (non-functional))
- IGLV4-3 (immunoglobulin lambda variable 4-3)
- IGLV7-46 (immunoglobulin lambda variable 7-46)
- FCN1 (ficolin 1)
- IGHG2 (immunoglobulin heavy constant gamma 2 (G2m marker))
- IGLV2-18 (immunoglobulin lambda variable 2-18)
- IGLC2 (immunoglobulin lambda constant 2)
- IGHG4 (immunoglobulin heavy constant gamma 4 (G4m marker))
- CRP (C-reactive protein)
- IGKC (immunoglobulin kappa constant)
- IGLV3-16 (immunoglobulin lambda variable 3-16)
- C1R (complement C1r)
- IGLV5-45 (immunoglobulin lambda variable 5-45)

Set: Creation of C4 and C2 activators
Link: http://www.reactome.org/PathwayBrowser/#/R-HSA-166786
